Hydrictis maculicollis: curated Gene Ontology annotations
Source: UniProt-GOA
Evidence codes: ISS sequence or structural similarity

mitochondrial inner membrane (cellular component, GO:0005743)
- MT-CYB (Cytochrome b): located in, ISS
